regulation of microtubule depolymerization
Homo sapiens, Harmonizome dataset GO Biological Process Annotations 2015

Any process that modulates the frequency, rate or extent of microtubule depolymerization. (Gene Ontology, GO_0031114)

Link: http://amigo.geneontology.org/amigo/term/GO:0031114
Set type: biological process

Genes (23):
- EML4 (EMAP like 4)
- CLASP2 (cytoplasmic linker associated protein 2)
- AURKB (aurora kinase B)
- HDAC6 (histone deacetylase 6)
- STMN2 (stathmin 2)
- MID1 (midline 1)
- TRIM54 (tripartite motif containing 54)
- CIB1 (calcium and integrin binding 1)
- SPECC1L (sperm antigen with calponin homology and coiled-coil domains 1 like)
- CCNB1 (cyclin B1)
- ARHGEF2 (Rho/Rac guanine nucleotide exchange factor 2)
- SBDS (SBDS ribosome maturation factor)
- CKAP2 (cytoskeleton associated protein 2)
- FGF13 (fibroblast growth factor 13)
- SPAST (spastin)
- APC (APC regulator of Wnt signaling pathway)
- KATNB1 (katanin regulatory subunit B1)
- AURKA (aurora kinase A)
- TRPV4 (transient receptor potential cation channel subfamily V member 4)
- BMERB1 (bMERB domain containing 1)
- MAP6D1 (MAP6 domain containing 1)
- CLASP1 (cytoplasmic linker associated protein 1)
- MID1IP1 (MID1 interacting protein 1)
